Gene set: somite 17
Species: Danio rerio
Database: FishEnrichr library Phenotype GeneRIF Predicted zscore
Set type: genes predicted for the term from their co-expression with genes already linked to it

Genes (88):
- adgra2 (adhesion G protein-coupled receptor A2)
- akap12b (A-kinase anchoring protein 12b)
- akt2 (AKT serine/threonine kinase 2)
- amotl2a (angiomotin like 2a)
- angptl2b (angiopoietin like 2b)
- apela (apelin receptor early endogenous ligand)
- bmp2b (bone morphogenetic protein 2b)
- bmp4 (bone morphogenetic protein 4)
- bms1 (BMS1 ribosome biogenesis factor)
- ccnd1 (cyclin D1)
- cdh2 (cadherin 2, type 1, N-cadherin (neuronal))
- cdx4 (caudal type homeobox 4)
- crabp2b (cellular retinoic acid binding protein 2, b)
- dld (deltaD)
- dlx2a (distal-less homeobox 2a)
- dusp6 (dual specificity phosphatase 6)
- dvl2 (dishevelled segment polarity protein 2)
- ednraa (endothelin receptor type Aa)
- efnb2b (ephrin B2b)
- elavl1a (ELAV like RNA binding protein 1a)
- ephb4b (eph receptor B4b)
- etv4 (ETS variant transcription factor 4)
- etv5b (ETS variant transcription factor 5b)
- eve1 (even-skipped-like1)
- fbl (fibrillarin rRNA 2'-O-methyltransferase)
- fbn3 (fibrillin 3)
- fgf3 (fibroblast growth factor 3)
- flncb (filamin C, gamma b (actin binding protein 280))
- fn1a (fibronectin 1a)
- foxc1a (forkhead box C1a)
- foxc1b (forkhead box C1b)
- fzd7a (frizzled class receptor 7a)
- fzd7b (frizzled class receptor 7b)
- gli2a (GLI family zinc finger 2a)
- gli2b (GLI family zinc finger 2b)
- gpc4 (glypican 4)
- hapln1a (hyaluronan and proteoglycan link protein 1a)
- hdac1 (histone deacetylase 1)
- hes1 (hes family bHLH transcription factor 1)
- hes6 (hes family bHLH transcription factor 6)
- hey1 (hes related family bHLH transcription factor with YRPW motif 1)
- hmcn2 (hemicentin 2)
- id1 (inhibitor of DNA binding 1, HLH protein)
- igf2b (insulin like growth factor 2b)
- igf2bp1 (insulin like growth factor 2 mRNA binding protein 1)
- il6st (interleukin 6 cytokine family signal transduce)
- kank2 (KN motif and ankyrin repeat domains 2)
- kdm6ba (lysine demethylase 6Ba)
- krt8 (keratin 8)
- lama5 (laminin subunit alpha 5)
- lamb1a (laminin subunit beta 1a)
- ltbp3 (latent transforming growth factor beta binding protein 3)
- mmp14b (matrix metallopeptidase 14b (membrane-inserted))
- mmp15a (matrix metallopeptidase 15a)
- mmp15b (matrix metallopeptidase 15b)
- msgn1 (mesogenin 1)
- msna (moesin a)
- mustn1b (musculoskeletal, embryonic nuclear protein 1b)
- myh10 (myosin, heavy chain 10, non-muscle)
- nrarpa (NOTCH regulated ankyrin repeat protein a)
- pcdh18b (protocadherin 18b)
- pdgfra (platelet-derived growth factor receptor, alpha polypeptide)
- pdgfrb (platelet-derived growth factor receptor, beta polypeptide)
- plod1a (procollagen-lysine, 2-oxoglutarate 5-dioxygenase 1a)
- pnn (pinin, desmosome associated protein)
- ppp2r3a (protein phosphatase 2, regulatory subunit B'', alpha)
- prdm5 (PR domain containing 5)
- qkia (QKI, KH domain containing, RNA binding a)
- ror2 (receptor tyrosine kinase-like orphan receptor 2)
- slc43a1a (solute carrier family 43 member 1a)
- smarca4a (SWI/SNF related BAF chromatin remodeling complex subunit ATPase 4a)
- smo (smoothened, frizzled class receptor)
- snai1a (snail family zinc finger 1a)
- spry4 (sprouty homolog 4 (Drosophila))
- tbx16 (T-box transcription factor 16)
- tbx16l (T-box transcription factor 16, like)
- tbxta (T-box transcription factor Ta)
- tcf3a (transcription factor 3a)
- tfap2c (transcription factor AP-2 gamma (activating enhancer binding protein 2 gamma))
- tnnt2a (troponin T type 2a (cardiac))
- vangl2 (VANGL planar cell polarity protein 2)
- vox (ventral homeobox)
- vrtn (vertebrae development associated)
- wls (Wnt ligand secretion mediator)
- wnt5b (wingless-type MMTV integration site family, member 5b)
- yap1 (Yes1 associated transcriptional regulator)
- ybx1 (Y box binding protein 1)
- zdhhc16a (zDHHC palmitoyltransferase 16a)
